Organism: Homo sapiens
Source: Harmonizome dataset GO Biological Process Annotations 2025
Set type: biological process
Association: gene-biological process associations from curated gene annotations
Measurement: association by literature curation

Genes (18):
- CARD11 (caspase recruitment domain family member 11)
- LAMTOR1 (late endosomal/lysosomal adaptor, MAPK and MTOR activator 1)
- LAMTOR2 (late endosomal/lysosomal adaptor, MAPK and MTOR activator 2)
- LAMTOR3 (late endosomal/lysosomal adaptor, MAPK and MTOR activator 3)
- LAMTOR4 (late endosomal/lysosomal adaptor, MAPK and MTOR activator 4)
- LAMTOR5 (late endosomal/lysosomal adaptor, MAPK and MTOR activator 5)
- LARP1 (La ribonucleoprotein 1, translational regulator)
- MLST8 (MTOR associated protein MLST8)
- MTOR (mechanistic target of rapamycin kinase)
- RPS6KA1 (ribosomal protein S6 kinase A1)
- RPS6KA2 (ribosomal protein S6 kinase A2)
- RPS6KA3 (ribosomal protein S6 kinase A3)
- RPS6KA4 (ribosomal protein S6 kinase A4)
- RPS6KA5 (ribosomal protein S6 kinase A5)
- RPS6KA6 (ribosomal protein S6 kinase A6)
- RPS6KB1 (ribosomal protein S6 kinase B1)
- RPS6KB2 (ribosomal protein S6 kinase B2)
- RPTOR (regulatory associated protein of MTOR complex 1)

Gene set: TORC1 signaling
Link: http://amigo.geneontology.org/amigo/term/GO:0038202
